abnormal zygomatic arch morphology
Mus musculus (genes given as human orthologs), Harmonizome dataset MPO Gene-Phenotype Associations

any structural anomaly of the bony arch in vertebrates that extends along the side or front of the skull beneath the eye socket and is formed by the temporal process of the zygomatic bone and the zygomatic process of the temporal bone (Mammalian Phenotype Ontology, MP_0004469)

Link: http://www.informatics.jax.org/searches/Phat.cgi?id=MP:0004469
Set type: phenotype
Association: gene-phenotype associations from phenotyping studies of knockout mice
Measurement: association by various assays depending on phenotype

Genes (9):
- CHRD (chordin)
- FGFR2 (fibroblast growth factor receptor 2)
- GJA1 (gap junction protein alpha 1)
- IDUA (alpha-L-iduronidase)
- LMNA (lamin A/C)
- RUNX2 (RUNX family transcription factor 2)
- TBX1 (T-box transcription factor 1)
- TCOF1 (treacle ribosome biogenesis factor 1)
- ZMPSTE24 (zinc metallopeptidase STE24)
